Gene set: WP_PHOTODYNAMIC_THERAPY_INDUCED_UNFOLDED_PROTEIN_RESPONSE
Species: Homo sapiens
Database: MSigDB 2026.2.Hs, WikiPathways
Description: Photodynamic therapy induced unfolded protein response
Exact source: WP3613

Members (27):
- ASNS (asparagine synthetase (glutamine-hydrolyzing))
- ATF3 (activating transcription factor 3)
- ATF4 (activating transcription factor 4)
- ATF6 (activating transcription factor 6)
- BBC3 (BCL2 binding component 3)
- BCL2L11 (BCL2 like 11)
- CALR (calreticulin)
- DDIT3 (DNA damage inducible transcript 3)
- DNAJB11 (DnaJ heat shock protein family (Hsp40) member B11)
- DNAJB9 (DnaJ heat shock protein family (Hsp40) member B9)
- DNAJC3 (DnaJ heat shock protein family (Hsp40) member C3)
- EDEM1 (ER degradation enhancing alpha-mannosidase like protein 1)
- EIF2A (eukaryotic translation initiation factor 2A)
- EIF2AK3 (eukaryotic translation initiation factor 2 alpha kinase 3)
- ERN1 (endoplasmic reticulum to nucleus signaling 1)
- ERP27 (endoplasmic reticulum protein 27)
- HSP90B1 (heat shock protein 90 beta family member 1)
- HSPA5 (heat shock protein family A (Hsp70) member 5)
- NARS1 (asparaginyl-tRNA synthetase 1)
- NFE2L2 (NFE2 like bZIP transcription factor 2)
- PDIA6 (protein disulfide isomerase family A member 6)
- PPP1R15A (protein phosphatase 1 regulatory subunit 15A)
- SULT1E1 (sulfotransferase family 1E member 1)
- TRIB3 (tribbles pseudokinase 3)
- UBE2E1 (ubiquitin conjugating enzyme E2 E1)
- WARS1 (tryptophanyl-tRNA synthetase 1)
- XBP1 (X-box binding protein 1)
